Organism: Gallus gallus
Source: Gene Ontology annotations
Aspect: molecular function
Evidence codes: IBA biological aspect of ancestor; IEA electronic annotation

Genes annotated directly (2):
- LPCAT3: enables, IBA
- LPGAT1: enables, IEA

Further genes annotated to more specific terms (14):
PRR29, AGPAT2, AGPAT4, CAPNS2, AGPAT1, GPAT2, AGPAT3, ABHD8, LCLAT1, ABHD4, GPAT3, LPCAT1, AGPAT5, MBOAT2

GO term: lysophospholipid acyltransferase activity
Catalysis of the transfer of acyl groups from an acyl-CoA to a lysophospholipid.
Identifier: GO:0071617
Parent terms: is a acyltransferase activity, transferring groups other than amino-acyl groups
Child terms with annotated genes: lysophosphatidic acid acyltransferase activity (14); lysophosphatidylethanolamine acyltransferase activity (1)
